Gene set: male gamete generation
Species: Homo sapiens
Database: Harmonizome dataset GO Biological Process Annotations 2025
Description: Generation of the male gamete; specialised haploid cells produced by meiosis and along with a female gamete takes part in sexual reproduction. (Gene Ontology, GO_0048232)
Link: http://amigo.geneontology.org/amigo/term/GO:0048232
Set type: biological process
Association: gene-biological process associations from curated gene annotations
Measurement: association by literature curation

Genes (25):
TAF1L, TEX15, BRDT, KCTD19, CYP26B1, FIGNL1, SPDYA, DDX4, PRDM9, TEX19, TESMIN, TDRD9, MEIOB, MCM8, ASZ1, HROB, TEX14, ZNF541, UBR2, MAEL, RBM46, HSPA2, TDRKH, TDRD12, CATSPERZ
